# ZNF473 (zinc finger protein 473)

Organism: Homo sapiens
Source: ChEA3 tissue library, cervix
Content: genes co-expressed with the factor in samples of this tissue

Co-expressed genes (300):
TWNK, RAB6B, LSM14B, ZNF232, MECR, HOXC8, LYSMD1, DLGAP1, ERBB4, MTA2, ZFP64, SKIDA1, PDZD4, EMC8, DCAKD, COA7, WDR46, NT5C3B, ALDH1B1, ZNF239, PROSER1, PAX6, MIEF1, MARS2, MTHFSD,
RRP1B, IGF2BP1, FLAD1, TIGD2, RRP36, RUNDC1, KAT5, SOCS7, UCK2, TRIM32, LETM1, KDM3B, PCGF6, GPATCH4, RPRD2, DLL3, POLR1E, METTL2A, RBM20, FTSJ3, MYT1, POGK, POLR1B, GPANK1, BRAP,
AK2, USP39, TMEM253, GPR3, SCFD2, RUVBL1, KICS2, USP7, PGAM5, NELFCD, SYN1, GTF3C4, GCC1, RNF220, SALL4, CCDC106, RP11-717K11.2, FOXO3B, PRR15L, HOXC9, CSNK2A2, PEDS1, SCGB3A2, SNAPC3, DDX11L16,
CAMKV, CITED1, TMEM88, PRKX, BCORL1, MAGEA10, TMEM41A, CDYL, MED15P8, NF1P10, CLUHP5, CNOT9, ZBTB24, XXBAC-BPG32J3.22, ANKRD1, JADE1, ZNF514, CACNA2D2, MAGEA2, TFAP4, MRTO4, MCM10, CNOT3, ZNF280A, RP11-111H13.1,
WRAP73, TRIML2, OR8A1, ZKSCAN4, KAAG1, ADGRG6, RP11-436H11.1, OTOL1, SLC25A38, HMGB3P18, GID4, DASS-161H22.6, PIANP, MAP6D1, USP44, RP11-288C17.1, AC092013.1, TP53RK, ZNF775, ZNF398, DDX11L2, CERS1, PYGO2, AC133551.1, DDHD2,
TCFL5, POM121L2, TUBB8P1, RP11-1109M24.7, RP11-510P12.1, RNASEH1P1, PRR36, ZNF324B, VPS4A, SCG2, BEND4, MRGBP, PRRT2, ZNF384, TMEM179, RP11-191H23.1, CBLN1, RP5-1033K19.2, RP11-129H15.1, CLDN6, MKNK2P1, DHX33, HOXC6, SLC41A1, LINC02693,
GLDC, SRXN1, TP53TG3F, IGHV2OR16-5, CCT7P2, GNG3, TBC1D3P1, NALF2, GEMIN5, COL26A1, RORC, SUV39H2, NF1P8, LIN28B, DRD5P2, CCDC63, LYRM9, MAGEA4, DCPS, PDCD2L, NKAIN1P1, CLUHP4, DCDC2, REXO4, AC127070.1,
DPP3P2, OLIG2, AHSA1, RCC1, GATAD2A, GATA4, QDPR, PANX3, HMX1, NKAIN1, TMEM183AP1, MAP3K14, NUDT4B, NUDT4P2, DDX53, SNAP47, SLC8A2, AAR2, RP5-961K14.1, FAM81A, RBPMS2, CCNE1, TP53TG3C, SCAMP5, GBX2,
RP11-165D20.1, CCDC92B, KLHDC8A, AL365181.1, DDX11L1, TTLL5, TMEM177, LINC02898, ENTREP2, AMER1, RP11-15H7.2, NOP16, KAT8, AC002310.17, ZNF792, AC145212.2, GTF3C2, FARP2, ZNF416, SHANK1, GABRD, SLC25A15, RNASEH1, SOX2, PMF1-BGLAP,
IGLON5, KIF1A, RP11-651P23.4, CES5AP1, CDC25A, RP11-404K5.1, LRRC53, BAZ1B, ZNF705D, RP11-536C10.17, SGF29, ZNF202, GLRA1, CH17-13I23.1, GPD1, NLRP4, ZNF689, RP11-81H14.4, CTD-2319I12.9, RPL27A, AC243734.1, LARS2, NCBP2AS2, ZNF507, DUX4L19,
CUX2, RPIA, OLFM2, FIZ1, B9D2, DPH2, KISS1R, RBM14, UMPS, DCAF1, CNGB1, MSI1, TIMM22, RPE65, TUBB4A, BYSL, NF1P7, ALKBH2, MRPS36P5, DEFB134, RP11-364B14.3, COX10, YY1, LDHBP3, ACTG1P22,
RAB39B, GEMIN4, PREB, GNAT3, DDX11L10, YTHDF1, FAM27E3, PPAT, CYP26A1, ZNF746, AUNIP, ARHGAP44, MAGEA2B, CALHM1, CADM2, RTN4IP1, ELOCP18, SAE1, ZNF511, DNAJB1, DIRAS1, TNPO3, MLLT10P2, MAGEA5P, SPRY1
